ISL2 (ISL LIM homeobox 2)
Homo sapiens, ChEA3 tissue library, osteoblast

Content: genes co-expressed with the factor in samples of this tissue

Co-expressed genes (299):
CFAP126, SOD3, RIPOR3, DKK1, ACVRL1, MASP1, IRS2, APCDD1, BHLHE22, TBX4, CHRDL1, S1PR3, CRABP1, CLDN7, OSR2, TCIM, ADH1B, REXO1L2P, ADM, SIM1, ADH1A, AC114755.3, RASL11B, ALDH1A1, RP11-78F17.3,
BRINP2, IRAK3, FOXF2, MARCHF10, F10, SYPL2, DAB1, EPHB6, PTK2B, FBLN1, CEBPD, RASL11A, ADAM33, LMTK3, OR7E4P, TBX5, OR7D4, ZNF519P3, RP11-589F5.4, SALL1, FOXF1, MAOA, GLUL, SAA2-SAA4, TLE1,
DPT, MEIS1, CYP7B1, PISD, SOCS1, OLFM4, RP11-111F16.2, PDK4, RP3-509I19.1, ASTN1, TWIST2, CEBPB, TTTY25P, CLIC6, ADRA1B, ZBTB16, EIF4BP2, GPRC5B, SOD2, ADCY3, SORBS1, SFRP1, MAB21L1, RGL3, CD79B,
RAB3D, LINC02572, PRSS59P, PRIMA1, ADGRD1, ACSS1, IL15RA, COL7A1, SHOX2, MYLKP1, POM121L3P, EDNRB, CSF1, PGM5P4, STOM, FAM167B, NYNRIN, OTULINL, POM121L7P, CNNM1, CIMAP1B, SLC26A6, CFD, RARRES1, PLEKHA6,
HSD11B1, ROM1, CD7, KRT8P48, CHRM2, APOD, HLA-H, GRIA1, OAF, PCDH8, RGCC, FBLN2, GALNT15, MBL1P, ADGRA2, CPXM2, ECE1, RP13-88F20.1, GRK5, C1R, TMT1A, HOXC13, C1QTNF1, SLC10A6, CHKB-CPT1B,
TNFAIP2, SNX19P2, SECTM1, STAT5B, OR13C2, ANO4, TBKBP1, ARID3A, AADACL4, HCG4P11, TNFSF13B, PIK3R1, CLU, C3, SHC3, ATXN7L2, WEE1, FAM107A, YPEL4, TRANK1, RP11-15E1.6, POM121L9P, JAK3, PGM5, GRAMD1A,
OPRL1, CHST7, ITPKC, STRA6, RBMS1P1, CAPN3, PLXNC1, GJD3, CTD-2545G14.7, OBSL1, PDZK1IP1, POM121L1P, PRR5, LYPD3, BMP4, TBX3, XPC, PRKG2, EHD3, ELF3, SNCAIP, MBL3P, SLC39A8, TNFSF12, LDB1,
WNT2, SAA2, S1PR2, POU2AF3, EIF4A2P3, SERPING1, GLDN, AC018738.2, AC234582.2, ABCB10P1, IGHV5-78, OR10Z1, OR11K1P, OR4K1, PRAMEF15, RP11-1223D19.6, RP11-384D10.1, SIGLEC5, AC003045.1, AC005040.3, AC005477.1, AC008132.14, AC009947.5, AC010492.5, AC114812.5,
AC136896.2, ADAD1P2, AP000648.3, BMP6P1, BOD1P2, BPY2, BPY2B, BPY2C, CA5AP1, CD1E, CDY18P, CHCHD2P4, CRIP1P2, CRYGA, CT47B1, CTB-14A14.1, CTB-1I21.2, CTB-47B8.4, CTC-369M3.1, CTC-523E23.9, CUX2P1, DPPA2P2, FAM166AP2, FDPSP6, FRG2JP,
GTF3AP6, HELT, HMGN2P26, HPRT1P3, IFNA12P, IGHV3OR16-16, IGHVII-30-1, IGKV1-13, IGKV2D-10, IGLJCOR18, IGLV10-54, KRT19P3, KRTAP10-11, KRTAP13-5P, KRTAP4-3, KRTAP9-4, LACRT, LGALS9DP, LL22NC03-23C6.12, MIPEPP2, MPTX1, MRPL57P6, MTATP6P18, MTATP6P30, MTCO1P43,
MTCO3P5, MTCO3P7, MTND1P19, MTND1P7, MTND4P2, NFU1P1, OFD1P9Y, OR10G4, OR10H3, OR10J5, OR10R1P, OR11H2, OR11H6, OR14L1, OR2E1P, OR2P1P, OR2T34, OR4A44P, OR4A4P, OR4A9P, OR4C2P, OR4K14, OR4K15, OR4K2, OR4K5,
OR51H2P, OR51L1, OR51T1, OR52J2P, OR52J3, OR5A2, OR5AC4P, OR5AK2, OR5AN2P, OR5D2P, OR5F2P, OR5H3P, OR5L2, OR8U3, OR6C66P, OR6C72P, OR6C76, OR6R1P, OR7E111P, OR7E39P, OR7E93P, OR7H2P, OSBPL9P3, PHKBP1
